Organism: Homo sapiens
Source: Harmonizome dataset DISEASES Text-mining Gene-Disease Association Evidence Scores
Set type: disease
Association: gene-disease associations from automated text-mining of biomedical literature
Measurement: association by text-mining

Genes (20):
TMED4 OCIAD2 NKX2-1 ASPH MUTYH SFTPC LGALS4 CDX2 SCGB1A1 ANXA2 KRT20 LGALS3 MUC2 KRT7 TP53 NRAS CASP9 KRAS HRAS BIRC5

Set: bronchiolo-alveolar adenocarcinoma
